Organism: Homo sapiens
Source: ChEA3 tissue library, hematopoietic
Content: genes co-expressed with the factor in samples of this tissue

Co-expressed genes (300):
ARRDC2, LAIR2, RP11-351N4.4, TRBV28, YBX1, AC069282.6, EIF4G1, SLC7A1, HNRNPUL2-BSCL2, POLR2A, KMT2D, HNRNPUL1, NT5DC4, SRCAP, SRRM2, MTA2, BLTP2, PRRC2A, HNRNPUL2, NOP9, DGKQ, MAZ, MYH9, PRR12, ARHGAP35,
ATP2A2, CCAR2, CNOT3, KDM5C, ACOX3, NEURL4, LARP1, HUWE1, DYNC1H1, PBX2, UBTF, ATXN2L, RELA, PCNX3, MARK2, HCFC1, TAF15, ZFC3H1, HNRNPK, HDGF, GTF2I, OR1A2, MTOR, SLAMF6P1, POM121,
CICP16, SENP3, ERF, PPP1R9B, YWHAQ, SF3A1, PTPRC, PHRF1, TRBV5-6, ATP1A1, ANP32A, KHSRP, MTA1, UBR4, NUCLEOLIN, DCAF15, PPP6R1, ZNF646, ARHGEF2, NSD1, PRKDC, SEC16A, CANX, FASN, ACTN4,
MKI67, TNRC18, NOTCH1, LMNB2, LRP5, ZNF777, EIF4G2, CIC, SAFB, CLSTN1, HNRNPL, TET3, SREBF2, SRSF1, PTBP1, DDX17, DYNLL2, LMNB1, SH3BP5L, SBF1, ILF3, YWHAG, NUMA1, EEF2, U2AF2,
TNIP1, SLC9A1, ZNF768, NUTM2A, NUTM2D, DHX9, ACSL4, INTS1, ANAPC2, RALY, NACC1, HNRNPA2B1, EPB41, HNRNPA3, SCAF1, ALG1L11P, CLPTM1, PPP3R1, RAI1, PRPF19, AC112229.1, DIRC3, HIRA, DNM2, RPL6,
LDB1, ISY1-RAB43, CEP131, CDKN1B, ACIN1, TLN1, GATAD2A, AKT1, FBXL19, CASKIN2, AP3D1, CTDP1, WNK1, RPS17, GSK3A, GANAB, DNAAF9, SNRNP70, FKBP4, C11orf42, PUM3, EIF4H, TRIM28, CALM3, LBH,
WASH5P, GTF3C1, PSMC1P11, FLNA, CTSZ, WDR5, TAOK2, REXO1, RP11-958N24.1, CSDE1, LSM14B, SERBP1, ZBTB12, PREX1, MTSS2, SBNO2, PRPF8, SART1, MGAT4B, TRAF7, WDR82, CSNK1G2, BRD2, HNRNPM, SCRIB,
ISL2, CTD-2195M18.2, FREY1, NUP210, DNAJC5, HNRNPAB, GNB1, TNF, TMPPE, NELFB, CLUH, ICMT, CHD3, PICALM, AC009238.6, WAPL, RPL23AP42, FZR1, DUSP2, NUTM2B, ATAD3A, NDOR1, BECN1, AC005943.2, RP5-862P8.2,
IKBKGP1, WDTC1, DDB1, HDLBP, H3C11, PIGC, CCNA2, PABPC1, MSN, CMIP, USP19, SLC7A5, SEC61A1, RPS17P13, CHTF8, RCC2, PSMD3, PIEZO1, FUS, IPO7, RACGAP1, RAB35, MAST2, DOCK2, HECTD4,
SF3A2, RP1-149A16.16, MADD, CARM1, SSRP1, HNRNPD, UPF1, CHD4, ODC1, NCOR2, ZNF598, PTPN11, SEPTIN9, TPT1, AP2B1, RAPGEF1, RP11-1212A22.1, BAG6, CLTC, LPCAT1, ATXN7L3, VAPB, MAML1, CTC-281F24.5, INPPL1,
H2AC12, TRBJ1-1, TFDP1, TBC1D14, DAZAP1, TAS2R3, EIF3A, RTEL1, SREBF1, PKD1P1, ATN1, CICP14, YKT6, ARHGDIA, NUFIP2, THRA, RAB7A, SCYL1, CHST11, WDR81, RP11-662I13.1, CNOT1, CDK12, GLYR1, HASPIN,
RAD23B, H2BC18, GTPBP1, FAM168B, CALR, VN1R42P, HSFX1, KCNAB2, KHDRBS1, FURIN, SLC6A6, IPO4, SKI, OR6L2P, SCD, KLF16, MFN2, HK1, VCP, KIFC1, WDR1, TUBB, GRK2, GARS1, HMGA1

Transcription factor: TCF20 (transcription factor 20)
